# Noonan syndrome-like disorder with loose anagen hair 1

Organism: Xenopus laevis
Source: Alliance of Genome Resources disease annotations
Evidence codes: IEA electronic annotation

A Noonan-like syndrome with loose anagen hair that has material basis in heterozygous mutation in the SHOC2 gene on chromosome 10q25.

Associated genes (2):
- shoc2.L (SHOC2 leucine-rich repeat scaffold protein L homeolog): implicated via orthology, IEA based on SHOC2 (Hsa)
- shoc2.S (SHOC2 leucine-rich repeat scaffold protein S homeolog): implicated via orthology, IEA based on SHOC2 (Hsa)

Identifier: DOID:0080692
Synonyms: Mazzanti syndrome; NSLH; NSLH1; SHOC2-RELATED CONDITION; Tosti syndrome
Parent terms: is a Noonan syndrome-like disorder with loose anagen hair
